# MID1IP1

Organism: Homo sapiens
Source: miEAA, NPInter mature

microRNAs (82):
hsa-miR-19a-3p hsa-miR-548d-3p hsa-miR-520d-3p hsa-miR-624-3p hsa-miR-590-3p hsa-miR-559 hsa-miR-933 hsa-miR-147b-3p hsa-miR-548c-3p hsa-miR-199b-3p hsa-miR-548b-3p hsa-miR-411-3p hsa-miR-130b-3p hsa-miR-124-3p hsa-miR-3148 hsa-miR-1226-3p hsa-miR-548h-5p hsa-miR-608 hsa-miR-2113 hsa-miR-656-3p hsa-miR-506-3p hsa-miR-548w hsa-miR-612 hsa-miR-548a-3p hsa-miR-1324
hsa-miR-512-3p hsa-miR-301b-3p hsa-miR-320e hsa-miR-24-2-5p hsa-miR-1284 hsa-miR-548f-3p hsa-miR-1285-3p hsa-miR-301a-3p hsa-miR-214-3p hsa-miR-1301-3p hsa-miR-548a-5p hsa-miR-942-5p hsa-miR-194-5p hsa-miR-524-3p hsa-miR-130a-3p hsa-miR-548l hsa-miR-335-3p hsa-miR-4295 hsa-miR-3173-3p hsa-miR-142-3p hsa-miR-765 hsa-miR-31-3p hsa-miR-603 hsa-miR-3117-3p hsa-miR-377-3p
hsa-miR-3133 hsa-miR-199a-3p hsa-miR-3191-3p hsa-miR-548i hsa-miR-19b-1-5p hsa-miR-210-3p hsa-miR-412-3p hsa-miR-21-3p hsa-miR-27a-3p hsa-miR-562 hsa-miR-126-3p hsa-miR-3666 hsa-miR-454-3p hsa-miR-181a-2-3p hsa-miR-661 hsa-miR-761 hsa-miR-27b-3p hsa-miR-615-3p hsa-miR-92a-2-5p hsa-miR-33a-3p hsa-miR-548k hsa-miR-342-3p hsa-miR-18a-3p hsa-miR-548j-5p hsa-miR-3154
hsa-miR-409-3p hsa-miR-548e-3p hsa-miR-498-5p hsa-miR-1202 hsa-miR-340-3p hsa-miR-361-3p hsa-miR-644a
